Organism: Homo sapiens
Source: miEAA, miRTarBase mature

microRNAs (21):
- hsa-miR-503-5p
- hsa-miR-432-3p
- hsa-miR-711
- hsa-miR-1301-3p
- hsa-miR-1228-3p
- hsa-miR-146a-5p
- hsa-miR-7114-3p
- hsa-miR-6765-3p
- hsa-miR-146b-5p
- hsa-miR-6745
- hsa-miR-7-5p
- hsa-miR-1180-5p
- hsa-miR-3691-5p
- hsa-miR-6880-5p
- hsa-miR-3649
- hsa-miR-7153-5p
- hsa-miR-3165
- hsa-miR-1193
- hsa-miR-16-5p
- hsa-miR-363-5p
- hsa-miR-8071

microRNA set: MRPL10
